# branched-chain 2-oxo acid dehydrogenase activity

Organism: Aspergillus nidulans FGSC A4
Source: Gene Ontology annotations
Aspect: molecular function
Evidence codes: IEA electronic annotation

Catalysis of the reaction: N(6)-[(R)-lipoyl]-L-lysyl-[dihydrolipoyllysine-residue (2-methylpropanoyl)transferase] + 3-methyl-2-oxobutanoate + H+ = N(6)-[(R)-S(8)-2-methylpropanoyldihydrolipoyl]-L-lysyl-[dihydrolipoyllysine-residue (2-methylpropanoyl)transferase] + CO2. Also acts on 4-methyl-2-oxopentanoate and (S)-3-methyl-2-oxopentanoate, so that it acts on the 2-oxo acids that derive from the action of transaminases on valine, leucine and isoleucine.

Genes annotated directly (2):
- ANIA_01726 (thiamine pyrophosphate-dependent dehydrogenase E1 component subunit alpha): enables, IEA
- ANIA_08559 (uncharacterized protein): enables, IEA

Identifier: GO:0003863
Parent terms: is a oxidoreductase activity, acting on the aldehyde or oxo group of donors, disulfide as acceptor
